GO term: oxidoreductase activity, acting on NAD(P)H, heme protein as acceptor
Species: Gallus gallus
Database: Gene Ontology annotations
Description: Catalysis of an oxidation-reduction (redox) reaction in which NADH or NADPH acts as a hydrogen or electron donor and reduces a heme protein.
Identifier: GO:0016653
Synonyms: oxidoreductase activity, acting on NADH or NADPH, haem protein as acceptor
Parent terms: is a oxidoreductase activity, acting on NAD(P)H
Child terms with annotated genes: NADPH-hemoprotein reductase activity (3); cytochrome-b5 reductase activity, acting on NAD(P)H (3)
Aspect: molecular function
Evidence codes: IEA electronic annotation

Genes annotated directly (2):
- CYB5R4 (cytochrome b5 reductase 4): enables, IEA
- NDOR1 (NADPH dependent diflavin oxidoreductase 1): enables, IEA

Further genes annotated to more specific terms (4):
MTRR POR LOC112529965 CYB5R2
